Organism: Pseudomonas aeruginosa PAO1
Source: Gene Ontology annotations
Aspect: biological process
Evidence codes: IEA electronic annotation

Genes annotated directly: involved in, IEA (5):
nusG, greB, PA1026, rnk, greA

GO term: regulation of DNA-templated transcription elongation
Any process that modulates the frequency, rate or extent of transcription elongation, the extension of an RNA molecule after transcription initiation and promoter clearance by the addition of ribonucleotides catalyzed by a DNA-dependent RNA polymerase.
Identifier: GO:0032784
Synonyms: regulation of DNA-dependent transcription, elongation; regulation of DNA-templated transcription, elongation; regulation of transcription elongation, DNA-dependent
Parent terms: is a regulation of DNA-templated transcription
Regulates: regulates DNA-templated transcription elongation
